# adult lung

Organism: Homo sapiens
Source: Enrichr library Tissue Protein Expression from Human Proteome Map
Set type: proteins with high abundance in a cell line or tissue by mass spectrometry
Resource: http://www.humanproteomemap.org/index.php

Genes (301):
A4GALT, ABCG8, ACP5, ADGB, ADPRHL1, AFAP1L1, AGER, ALG12, ALS2, AMZ2, ANAPC10, ANKRD36C, ANO2, APOBEC1, AQP4, ARLN, ASNSD1, ASTN2, ASXL2, ATP7B, ATXN1, BBC3, BBLN, BBS12, BHLHE22,
BLM, BMPER, BPIFB1, BPIFB3, BRD10, BTNL9, C10orf71, C1orf122, C1orf141, C1orf226, C20orf144, C9orf72, CACFD1, CALCRL, CALN1, CAMKMT, CAPN14, CARD18, CATSPERD, CCDC126, CCDC171, CCDC66, CCDC73, CCNDBP1, CDC42EP2,
CDK5R2, CELF6, CEP20, CIMAP2, CLDN11, CLDN18, CLEC14A, CMTM4, CNTNAP3, CNTNAP3B, COXFA4L2, CRCP, CREB3, CRYBB3, CTSE, CWC25, CXCL13, CXCL17, CYP3A5, CYP4B1, CYP4X1, DAPK1, DAZAP2, DCBLD1, DCUN1D3,
DERL3, DHDDS, DHRS9, DNAI3, DNALI1, DTD2, DZIP1L, E2F7, EDEM2, EFCAB12, EFHB, EFNB2, EI24, EVX1, EXTL1, FAABTP, FABP9, FAM43A, FANCE, FANCM, FAT1, FBXO45, FHIP1B, FIGNL2, FRMD4A,
FRMPD3, GABRE, GADL1, GALNT18, GALNT5, GOLGA6A, GOLGA6B, GOLGA6C, GOLGA6D, GPM6B, GPR101, GPR137B, GPRC5A, GREB1L, GUCY2C, HAP1, HBQ1, HDAC11, HEG1, HELB, HLA-DQB2, HSD17B6, HSF2BP, HTR3B, HYAL2,
IFIT1B, IFT57, IL17RB, IL7, INSIG2, IQCC, ITGB6, ITGB8, ITPRIPL1, IZUMO1, JOSD2, JUN, KDELR3, KDM4E, KIAA0232, KLHL34, KLHL38, KLK7, KRTAP15-1, KY, LAMP3, LGI1, LGR6, LOC646021, LOC81691,
LOXHD1, LY96, LZTS1, MAP3K10, MARCO, MBL2, MC4R, MED13L, MEPE, MEX3A, MIA, MLF2, MMEL1, MMP19, MMP28, MSANTD2, MSANTD3-TMEFF1, MTMR11, MTRF1, NAALAD2, NACAD, NAP1L2, NBPF1, NBPF10, NBPF11,
NBPF15, NBPF7P, NBPF9, NEK4, NEK5, NGRN, NINL, NOTUM, NSUN7, NXF5, OLFM2, ONECUT3, OSM, OVCH2, PCDH20, PCDHA8, PCDHB2, PCDHGA2, PCDHGC3, PHLDA3, PIEZO2, PIKFYVE, PIWIL3, PKD1L2, PKD2,
PLCXD2, PLEKHG1, PLPP5, PLXNA3, POLE, PPP1R35, PPP1R3F, PRAMEF10, PRDM1, PRRG1, PTPRT, QSER1, RAMP3, RDH16, REST, RFX7, RHBDD2, RHCE, RHD, RIMKLA, RMI2, RNF44, ROBO3, RPTN, S100A3,
S1PR1, S1PR2, SAC3D1, SCGB1A1, SCN2A, SCN8A, SELENOK, SENP6, SERINC5, SFTPA1, SFTPA2, SFTPB, SFTPC, SFTPD, SGO2, SHCBP1, SLC2A4RG, SLC34A2, SOX13, SPAG16, SPAG5, SPATA3, SPATA31C1, SPATA31C2, SPATA4,
SPRING1, SSX2IP, ST18, ST3GAL1, SULF1, SUPT4H1, SVIP, SYT3, SYT6, SYT9, TBX18, TCF12, TCHP, TCN1, TCTA, TENT5D, TMEFF1, TMEM17, TMEM231, TNFRSF21, TRIM14, TRIM45, TRIM51G, TRPM8, TSEN34,
TSPAN3, TSPAN4, TSPEAR, TTC24, UNC5B, URGCP-MRPS24, USP17L3, USP17L4, USP38, VANGL1, VEZT, VIPR1, VMA22, WDR90, XPR1, ZBTB32, ZC3H10, ZFP69, ZFP69B, ZFYVE28, ZNF12, ZNF282, ZNF398, ZNHIT6, ZWINT,
ZZZ3
